# Jervell And Lange-Nielsen Syndrome 1

Organism: Homo sapiens
Source: Rat Genome Database disease ontology annotations
Evidence codes: IAGP association of genotype and phenotype

Genes annotated directly (2):
- KCNQ1 (potassium voltage-gated channel subfamily Q member 1): IAGP from ClinVar; IAGP from ClinVar PMID:10024302; IAGP from ClinVar PMID:10077519; 26 more | susceptibility, IAGP from OMIM
- KCNE1 (potassium voltage-gated channel subfamily E regulatory subunit 1): IAGP from ClinVar PMID:30311386

Identifier: DOID:9009383
Synonyms: JLNS1; KCNQ1-related acquired long QT syndrome; KCNQ1-related Jervell and Lange-Nielsen syndrome
Parent terms: is a Jervell-Lange Nielsen syndrome
